microRNA set: phosphoprotein binding (GO:0051219)
Species: Homo sapiens
Database: miEAA, GO Annotations indirect mature

microRNAs (570):
hsa-let-7a-5p, hsa-let-7b-5p, hsa-let-7c-5p, hsa-let-7e-5p, hsa-let-7f-2-3p, hsa-miR-100-5p, hsa-miR-101-3p, hsa-miR-105-5p, hsa-miR-106a-3p, hsa-miR-106a-5p, hsa-miR-106b-5p, hsa-miR-10a-5p, hsa-miR-10b-3p, hsa-miR-10b-5p, hsa-miR-1178-5p, hsa-miR-1182, hsa-miR-1185-1-3p, hsa-miR-1185-2-3p, hsa-miR-1185-5p, hsa-miR-122-5p, hsa-miR-1228-3p, hsa-miR-122b-5p, hsa-miR-1233-5p, hsa-miR-1236-3p, hsa-miR-1237-5p,
hsa-miR-1238-3p, hsa-miR-124-3p, hsa-miR-1247-3p, hsa-miR-1250-3p, hsa-miR-1255a, hsa-miR-1255b-5p, hsa-miR-1258, hsa-miR-125a-5p, hsa-miR-125b-5p, hsa-miR-1266-3p, hsa-miR-1268a, hsa-miR-1268b, hsa-miR-1270, hsa-miR-1271-5p, hsa-miR-1273h-5p, hsa-miR-1275, hsa-miR-128-3p, hsa-miR-1281, hsa-miR-1285-3p, hsa-miR-1292-3p, hsa-miR-1296-5p, hsa-miR-1299, hsa-miR-1301-3p, hsa-miR-1304-3p, hsa-miR-1307-3p,
hsa-miR-130a-3p, hsa-miR-130a-5p, hsa-miR-130b-3p, hsa-miR-130b-5p, hsa-miR-132-3p, hsa-miR-1343-3p, hsa-miR-135a-5p, hsa-miR-135b-5p, hsa-miR-136-5p, hsa-miR-140-3p, hsa-miR-140-5p, hsa-miR-141-3p, hsa-miR-142-3p, hsa-miR-143-3p, hsa-miR-143-5p, hsa-miR-144-3p, hsa-miR-1470, hsa-miR-148a-3p, hsa-miR-148b-3p, hsa-miR-149-5p, hsa-miR-152-3p, hsa-miR-152-5p, hsa-miR-153-3p, hsa-miR-1537-5p, hsa-miR-155-3p,
hsa-miR-155-5p, hsa-miR-15a-5p, hsa-miR-15b-5p, hsa-miR-16-5p, hsa-miR-17-5p, hsa-miR-181b-5p, hsa-miR-182-3p, hsa-miR-1827, hsa-miR-186-5p, hsa-miR-18a-3p, hsa-miR-18a-5p, hsa-miR-1908-3p, hsa-miR-1909-5p, hsa-miR-1910-3p, hsa-miR-1914-3p, hsa-miR-192-5p, hsa-miR-193a-5p, hsa-miR-194-3p, hsa-miR-195-5p, hsa-miR-196a-3p, hsa-miR-196b-5p, hsa-miR-1976, hsa-miR-199a-3p, hsa-miR-199a-5p, hsa-miR-199b-5p,
hsa-miR-200b-3p, hsa-miR-200c-3p, hsa-miR-200c-5p, hsa-miR-203a-3p, hsa-miR-203a-5p, hsa-miR-203b-3p, hsa-miR-204-5p, hsa-miR-205-5p, hsa-miR-2053, hsa-miR-20a-5p, hsa-miR-20b-5p, hsa-miR-21-5p, hsa-miR-211-5p, hsa-miR-212-3p, hsa-miR-214-5p, hsa-miR-215-5p, hsa-miR-216b-5p, hsa-miR-218-5p, hsa-miR-219a-2-3p, hsa-miR-219b-3p, hsa-miR-221-3p, hsa-miR-224-5p, hsa-miR-2276-3p, hsa-miR-2392, hsa-miR-23a-3p,
hsa-miR-23a-5p, hsa-miR-23b-3p, hsa-miR-23b-5p, hsa-miR-23c, hsa-miR-24-3p, hsa-miR-25-5p, hsa-miR-2681-3p, hsa-miR-26a-5p, hsa-miR-26b-5p, hsa-miR-296-5p, hsa-miR-298, hsa-miR-29b-3p, hsa-miR-300, hsa-miR-301a-3p, hsa-miR-301b-3p, hsa-miR-302a-5p, hsa-miR-30a-3p, hsa-miR-30a-5p, hsa-miR-30b-3p, hsa-miR-30b-5p, hsa-miR-30c-1-3p, hsa-miR-30c-2-3p, hsa-miR-30c-5p, hsa-miR-30d-5p, hsa-miR-30e-3p,
hsa-miR-30e-5p, hsa-miR-31-5p, hsa-miR-3125, hsa-miR-3133, hsa-miR-3135b, hsa-miR-3141, hsa-miR-3146, hsa-miR-3151-5p, hsa-miR-3152-3p, hsa-miR-3153, hsa-miR-3156-3p, hsa-miR-3173-3p, hsa-miR-3183, hsa-miR-3184-5p, hsa-miR-3187-5p, hsa-miR-3188, hsa-miR-32-3p, hsa-miR-32-5p, hsa-miR-320a-3p, hsa-miR-320b, hsa-miR-323a-5p, hsa-miR-324-3p, hsa-miR-324-5p, hsa-miR-326, hsa-miR-329-5p,
hsa-miR-330-5p, hsa-miR-335-5p, hsa-miR-338-3p, hsa-miR-339-5p, hsa-miR-33a-3p, hsa-miR-33a-5p, hsa-miR-33b-5p, hsa-miR-342-3p, hsa-miR-34a-5p, hsa-miR-34b-3p, hsa-miR-34c-5p, hsa-miR-3605-5p, hsa-miR-3606-3p, hsa-miR-361-5p, hsa-miR-3612, hsa-miR-3614-5p, hsa-miR-3652, hsa-miR-3661, hsa-miR-3662, hsa-miR-3663-3p, hsa-miR-3664-5p, hsa-miR-3666, hsa-miR-3671, hsa-miR-3674, hsa-miR-3679-5p,
hsa-miR-3685, hsa-miR-3689a-3p, hsa-miR-3689b-3p, hsa-miR-3689c, hsa-miR-373-3p, hsa-miR-374c-5p, hsa-miR-375-3p, hsa-miR-376a-5p, hsa-miR-377-3p, hsa-miR-378a-5p, hsa-miR-381-3p, hsa-miR-383-3p, hsa-miR-3909, hsa-miR-3916, hsa-miR-3926, hsa-miR-3929, hsa-miR-3936, hsa-miR-3973, hsa-miR-3977, hsa-miR-409-3p, hsa-miR-410-3p, hsa-miR-412-3p, hsa-miR-423-3p, hsa-miR-423-5p, hsa-miR-424-5p,
hsa-miR-425-5p, hsa-miR-4252, hsa-miR-4259, hsa-miR-4264, hsa-miR-4267, hsa-miR-4269, hsa-miR-4271, hsa-miR-4276, hsa-miR-4279, hsa-miR-4284, hsa-miR-429, hsa-miR-4295, hsa-miR-4299, hsa-miR-4301, hsa-miR-4302, hsa-miR-4311, hsa-miR-4318, hsa-miR-4320, hsa-miR-4325, hsa-miR-4423-5p, hsa-miR-4428, hsa-miR-4430, hsa-miR-4433b-3p, hsa-miR-4437, hsa-miR-4443,
hsa-miR-4445-5p, hsa-miR-4447, hsa-miR-4453, hsa-miR-4457, hsa-miR-4464, hsa-miR-4468, hsa-miR-4472, hsa-miR-4477a, hsa-miR-4478, hsa-miR-4480, hsa-miR-4485-5p, hsa-miR-4488, hsa-miR-4495, hsa-miR-450b-3p, hsa-miR-4512, hsa-miR-452-5p, hsa-miR-4525, hsa-miR-4530, hsa-miR-4531, hsa-miR-4537, hsa-miR-4538, hsa-miR-454-3p, hsa-miR-4540, hsa-miR-455-3p, hsa-miR-4638-5p,
hsa-miR-4652-5p, hsa-miR-4665-3p, hsa-miR-4665-5p, hsa-miR-4667-3p, hsa-miR-4674, hsa-miR-4680-3p, hsa-miR-4683, hsa-miR-4684-5p, hsa-miR-4691-3p, hsa-miR-4691-5p, hsa-miR-4693-5p, hsa-miR-4695-5p, hsa-miR-4697-5p, hsa-miR-4700-5p, hsa-miR-4711-3p, hsa-miR-4714-5p, hsa-miR-4718, hsa-miR-4719, hsa-miR-4722-3p, hsa-miR-4723-3p, hsa-miR-4723-5p, hsa-miR-4724-5p, hsa-miR-4725-3p, hsa-miR-4727-5p, hsa-miR-4733-5p,
hsa-miR-4742-3p, hsa-miR-4748, hsa-miR-4753-3p, hsa-miR-4756-3p, hsa-miR-4768-5p, hsa-miR-4769-3p, hsa-miR-4770, hsa-miR-4775, hsa-miR-4779, hsa-miR-4781-3p, hsa-miR-4781-5p, hsa-miR-4786-5p, hsa-miR-4793-3p, hsa-miR-4797-3p, hsa-miR-483-3p, hsa-miR-484, hsa-miR-485-5p, hsa-miR-486-3p, hsa-miR-491-5p, hsa-miR-494-3p, hsa-miR-495-5p, hsa-miR-496, hsa-miR-497-5p, hsa-miR-498-5p, hsa-miR-4999-5p,
hsa-miR-5001-3p, hsa-miR-5002-5p, hsa-miR-5008-5p, hsa-miR-5010-5p, hsa-miR-504-3p, hsa-miR-508-5p, hsa-miR-5087, hsa-miR-5089-5p, hsa-miR-5090, hsa-miR-5094, hsa-miR-510-3p, hsa-miR-513a-3p, hsa-miR-513c-3p, hsa-miR-514a-5p, hsa-miR-516b-5p, hsa-miR-5186, hsa-miR-5187-5p, hsa-miR-5189-5p, hsa-miR-518c-5p, hsa-miR-5190, hsa-miR-5192, hsa-miR-5193, hsa-miR-5194, hsa-miR-5197-5p, hsa-miR-519a-3p,
hsa-miR-519b-3p, hsa-miR-519c-3p, hsa-miR-519d-3p, hsa-miR-520c-3p, hsa-miR-526b-3p, hsa-miR-532-3p, hsa-miR-542-3p, hsa-miR-544a, hsa-miR-545-5p, hsa-miR-548a-3p, hsa-miR-548a-5p, hsa-miR-548ab, hsa-miR-548ad-5p, hsa-miR-548ae-5p, hsa-miR-548ak, hsa-miR-548am-5p, hsa-miR-548ap-5p, hsa-miR-548aq-5p, hsa-miR-548ar-3p, hsa-miR-548ar-5p, hsa-miR-548as-5p, hsa-miR-548au-5p, hsa-miR-548av-5p, hsa-miR-548ay-5p, hsa-miR-548az-3p,
hsa-miR-548az-5p, hsa-miR-548b-3p, hsa-miR-548b-5p, hsa-miR-548bb-5p, hsa-miR-548c-3p, hsa-miR-548c-5p, hsa-miR-548d-5p, hsa-miR-548e-3p, hsa-miR-548f-3p, hsa-miR-548h-5p, hsa-miR-548i, hsa-miR-548j-5p, hsa-miR-548k, hsa-miR-548l, hsa-miR-548m, hsa-miR-548n, hsa-miR-548o-5p, hsa-miR-548p, hsa-miR-548t-5p, hsa-miR-548w, hsa-miR-548y, hsa-miR-550a-3p, hsa-miR-551b-5p, hsa-miR-5581-3p, hsa-miR-5582-3p,
hsa-miR-5582-5p, hsa-miR-5589-3p, hsa-miR-559, hsa-miR-561-5p, hsa-miR-564, hsa-miR-5680, hsa-miR-569, hsa-miR-5690, hsa-miR-5693, hsa-miR-5694, hsa-miR-5698, hsa-miR-570-3p, hsa-miR-571, hsa-miR-574-3p, hsa-miR-589-3p, hsa-miR-590-5p, hsa-miR-597-3p, hsa-miR-598-3p, hsa-miR-607, hsa-miR-6079, hsa-miR-6088, hsa-miR-6089, hsa-miR-612, hsa-miR-6128, hsa-miR-615-3p,
hsa-miR-616-3p, hsa-miR-619-3p, hsa-miR-620, hsa-miR-625-3p, hsa-miR-625-5p, hsa-miR-627-3p, hsa-miR-630, hsa-miR-631, hsa-miR-635, hsa-miR-649, hsa-miR-6499-3p, hsa-miR-650, hsa-miR-6501-3p, hsa-miR-6501-5p, hsa-miR-6509-5p, hsa-miR-6511a-5p, hsa-miR-6512-3p, hsa-miR-6513-5p, hsa-miR-6514-3p, hsa-miR-6516-5p, hsa-miR-653-5p, hsa-miR-655-3p, hsa-miR-657, hsa-miR-660-3p, hsa-miR-661,
hsa-miR-665, hsa-miR-670-3p, hsa-miR-671-5p, hsa-miR-6715a-3p, hsa-miR-6715b-3p, hsa-miR-6715b-5p, hsa-miR-6720-5p, hsa-miR-6721-5p, hsa-miR-6722-5p, hsa-miR-6727-3p, hsa-miR-6728-5p, hsa-miR-6731-5p, hsa-miR-6732-3p, hsa-miR-6733-5p, hsa-miR-6734-5p, hsa-miR-6736-3p, hsa-miR-6738-3p, hsa-miR-6738-5p, hsa-miR-6739-5p, hsa-miR-6741-3p, hsa-miR-6742-3p, hsa-miR-6742-5p, hsa-miR-6744-5p, hsa-miR-6747-3p, hsa-miR-6749-3p,
hsa-miR-675-5p, hsa-miR-6751-5p, hsa-miR-6758-3p, hsa-miR-6758-5p, hsa-miR-6769b-3p, hsa-miR-6771-3p, hsa-miR-6774-5p, hsa-miR-6775-5p, hsa-miR-6777-3p, hsa-miR-6778-5p, hsa-miR-6779-3p, hsa-miR-6779-5p, hsa-miR-6780a-5p, hsa-miR-6780b-5p, hsa-miR-6783-3p, hsa-miR-6783-5p, hsa-miR-6788-5p, hsa-miR-6791-3p, hsa-miR-6792-3p, hsa-miR-6792-5p, hsa-miR-6796-5p, hsa-miR-6803-5p, hsa-miR-6806-5p, hsa-miR-6807-5p, hsa-miR-6809-3p,
hsa-miR-6811-3p, hsa-miR-6817-3p, hsa-miR-6817-5p, hsa-miR-6821-5p, hsa-miR-6825-5p, hsa-miR-6828-5p, hsa-miR-6829-3p, hsa-miR-6833-3p, hsa-miR-6838-3p, hsa-miR-6838-5p, hsa-miR-6845-3p, hsa-miR-6846-5p, hsa-miR-6848-5p, hsa-miR-6849-3p, hsa-miR-6852-3p, hsa-miR-6852-5p, hsa-miR-6859-5p, hsa-miR-6860, hsa-miR-6870-3p, hsa-miR-6870-5p, hsa-miR-6871-5p, hsa-miR-6872-3p, hsa-miR-6873-3p, hsa-miR-6877-5p, hsa-miR-6878-5p,
hsa-miR-6884-5p, hsa-miR-6890-3p, hsa-miR-6891-5p, hsa-miR-6895-5p, hsa-miR-7-5p, hsa-miR-7106-5p, hsa-miR-7109-5p, hsa-miR-7110-3p, hsa-miR-7111-3p, hsa-miR-7111-5p, hsa-miR-7158-3p, hsa-miR-744-3p, hsa-miR-744-5p, hsa-miR-759, hsa-miR-765, hsa-miR-766-3p, hsa-miR-769-3p, hsa-miR-769-5p, hsa-miR-7703, hsa-miR-7850-5p, hsa-miR-7853-5p, hsa-miR-7977, hsa-miR-8054, hsa-miR-8068, hsa-miR-8085,
hsa-miR-8485, hsa-miR-873-5p, hsa-miR-874-3p, hsa-miR-875-3p, hsa-miR-876-3p, hsa-miR-877-3p, hsa-miR-877-5p, hsa-miR-885-5p, hsa-miR-887-5p, hsa-miR-891a-3p, hsa-miR-892a, hsa-miR-9-5p, hsa-miR-922, hsa-miR-92a-3p, hsa-miR-92b-3p, hsa-miR-93-5p, hsa-miR-939-3p, hsa-miR-96-3p, hsa-miR-99a-5p, hsa-miR-99b-5p
